FOXO3 (forkhead box O3) (part 1 of 2)
Homo sapiens, TFLink, small- and large-scale evidence

Targets (6157):
A2M, AAAS, AACS, AADACL3, AADAT, AANAT, AARS1, AARS2, AARSD1, AASDH, AASDHPPT, ABAT, ABCA2, ABCA4, ABCA5, ABCA7, ABCB7, ABCC12, ABCC5, ABCD4, ABCF1, ABHD10, ABHD12, ABHD13, ABHD14B,
ABHD17B, ABHD2, ABHD3, ABHD4, ABITRAM, ABL1, ABLIM1, ABLIM2, ABLIM3, ABR, ABRAXAS1, ABT1, ABTB1, ABTB3, ACAA1, ACACA, ACACB, ACAD10, ACAD9, ACADL, ACADM, ACADS, ACADSB, ACAP3, ACAT1,
ACBD3, ACBD4, ACBD5, ACER2, ACIN1, ACKR2, ACLY, ACOT13, ACOT7, ACOX1, ACOX3, ACP1, ACP2, ACRBP, ACSF3, ACSL3, ACSL5, ACSL6, ACSM1, ACSS1, ACSS2, ACSS3, ACTB, ACTG1, ACTL6B,
ACTMAP, ACTN3, ACTN4, ACTR2, ACTR3B, ACTR6, ACVR1C, ACY1, ADAM10, ADAM11, ADAM15, ADAM9, ADAMTS6, ADAP1, ADAP2, ADARB1, ADAT1, ADAT2, ADCK1, ADCK2, ADCK5, ADCY10, ADCY9, ADD1, ADD3,
ADGRA3, ADGRE3, ADGRG1, ADGRG7, ADH4, ADH5, ADHFE1, ADIPOR1, ADK, ADM, ADM2, ADNP, ADORA2A, ADPGK, ADRA1D, ADRA2A, ADRA2C, ADRM1, ADSS1, AFF1, AFG2A, AFG3L2, AFP, AGAP1, AGAP3,
AGBL2, AGBL3, AGBL5, AGFG1, AGFG2, AGK, AGO3, AGPAT3, AGPAT5, AGPS, AGR2, AGRN, AGXT, AHCTF1, AHCYL1, AHDC1, AHI1, AHNAK, AHR, AHRR, AHSG, AIFM1, AIFM2, AIG1, AIMP1,
AIMP2, AIPL1, AIRIM, AJUBA, AK1, AK2, AK3, AK4, AK6, AK9, AKAIN1, AKAP1, AKAP11, AKAP19, AKAP5, AKAP9, AKIRIN1, AKR1C1, AKR7A2, AKT1, AKT1S1, AKTIP, ALAD, ALAS1, ALB,
ALDH18A1, ALDH1A2, ALDH1B1, ALDH2, ALDH3A1, ALDH3A2, ALDH3B1, ALDH6A1, ALDH7A1, ALDOA, ALDOC, ALG1, ALG10, ALG11, ALG2, ALG5, ALG6, ALG8, ALKAL2, ALKBH1, ALKBH2, ALKBH3, ALKBH4, ALKBH6, ALKBH7,
ALKBH8, ALS2, ALYREF, AMACR, AMBP, AMBRA1, AMD1, AMDHD1, AMDHD2, AMER3, AMIGO2, AMMECR1L, AMN1, AMOTL2, AMZ2, ANAPC1, ANAPC11, ANAPC15, ANAPC16, ANAPC4, ANAPC5, ANAPC7, ANGPTL8, ANK1, ANK2,
ANKAR, ANKEF1, ANKH, ANKIB1, ANKLE2, ANKRA2, ANKRD11, ANKRD12, ANKRD13A, ANKRD13B, ANKRD13C, ANKRD13C-DT, ANKRD13D, ANKRD17, ANKRD20A4P, ANKRD23, ANKRD24, ANKRD31, ANKRD34A, ANKRD36, ANKRD36B, ANKRD36C, ANKRD39, ANKRD40, ANKRD44,
ANKRD46, ANKRD52, ANKRD54, ANKRD6, ANKS3, ANKS4B, ANKZF1, ANO6, ANO7, ANP32A, ANP32E, ANPEP, ANTXR2, ANXA2, ANXA3, ANXA4, ANXA5, AOPEP, AP1AR, AP1G2, AP1M2, AP1S1, AP2A1, AP2B1, AP2M1,
AP2S1, AP3B1, AP3M1, AP3S1, AP3S2, AP4M1, AP5B1, AP5M1, AP5S1, APAF1, APBA1, APBA3, APC, APC2, APEX1, APIP, APLP2, APOA1, APOA2, APOA5, APOB, APOC1, APOC2, APOC4, APOE,
APOH, APOL1, APOL6, APOLD1, APPL2, AQP8, AQR, AR, ARAP1, ARAP3, ARCN1, AREL1, ARF3, ARF5, ARF6, ARFGAP1, ARFGAP2, ARFGAP3, ARFGEF1, ARFIP1, ARG1, ARHGAP17, ARHGAP18, ARHGAP21, ARHGAP22,
ARHGAP24, ARHGAP32, ARHGAP4, ARHGAP40, ARHGEF1, ARHGEF11, ARHGEF12, ARHGEF16, ARHGEF17, ARHGEF28, ARHGEF3, ARHGEF37, ARHGEF39, ARID1A, ARID1B, ARID2, ARID3B, ARID4A, ARID4B, ARIH1, ARL1, ARL15, ARL2BP, ARL4A, ARL4D,
ARL5B, ARL6IP1, ARL6IP5, ARL6IP6, ARL8B, ARMC1, ARMC10, ARMC12, ARMC7, ARMC8, ARMH3, ARPC1A, ARPC2, ARPC5L, ARRB2, ARRDC1, ARRDC2, ARRDC3, ARSA, ARSB, ARSD, ARSF, ARSG, ART4, ART5,
ARVCF, ASAP1, ASAP2, ASB1, ASB3, ASB8, ASB9, ASCC1, ASDURF, ASF1B, ASGR1, ASGR2, ASH1L, ASH2L, ASL, ASMTL, ASNS, ASNSD1, ASPH, ASPNAT, ASPSCR1, ASTE1, ASXL1, ATAD2, ATAD2B,
ATAD3A, ATAD3B, ATAT1, ATE1, ATF1, ATF2, ATF4, ATF5, ATF6, ATF7, ATF7-NPFF, ATF7IP, ATF7IP2, ATG12, ATG13, ATG14, ATG16L1, ATG16L2, ATG2A, ATG4A, ATG4B, ATG4D, ATG5, ATG7, ATG9A,
ATG9B, ATIC, ATL1, ATMIN, ATOH8, ATOSA, ATOSB, ATP10B, ATP10D, ATP11A, ATP11C, ATP13A3, ATP13A4, ATP1A1, ATP1B1, ATP1B3, ATP23, ATP2B4, ATP5F1A, ATP5F1B, ATP5IF1, ATP5MC1, ATP5MC2, ATP5MC3, ATP5MF,
ATP5MF-PTCD1, ATP5MJ, ATP5PB, ATP5PD, ATP5PO, ATP6AP2, ATP6V0A1, ATP6V0C, ATP6V0E1, ATP6V1A, ATP6V1B2, ATP6V1E1, ATP6V1E2, ATP6V1G2, ATP6V1G2-DDX39B, ATP6V1H, ATP7B, ATP8A1, ATP9A, ATPSCKMT, ATR, ATRIP, ATRX, ATXN1, ATXN2,
ATXN2L, ATXN7, ATXN7L3B, AURKAIP1, AURKB, AVEN, AVIL, AVL9, AXDND1, AXIN1, AZI2, AZIN1, AZIN2, B3GAT3, B3GNT5, B4GALNT3, B4GALT1, B4GALT3, B4GALT4, B4GALT6, B4GALT7, B4GAT1, B9D1, BABAM1, BACE1,
BACH2, BAD, BAG1, BAG3, BAG4, BAG5, BAHCC1, BAIAP2, BAK1, BAMBI, BANF1, BANP, BAP1, BAP18, BARHL1, BASP1, BAX, BAZ2A, BBC3, BBOX1, BBS1, BBS12, BBS2, BBS7, BBX,
BCAM, BCAR1, BCAR3, BCAS4, BCAT2, BCKDHB, BCKDK, BCL10, BCL2L11, BCL2L14, BCL2L2, BCL6, BCL7B, BCL9L, BCLAF1, BCORL1, BCR, BDH1, BECN1, BEND3, BEX3, BFSP1, BHMT, BICD2, BICDL1,
BICDL2, BICRA, BICRAL, BIN1, BIN3, BIRC3, BIRC5, BKGD, BLOC1S2, BLOC1S3, BLOC1S5, BLOC1S5-TXNDC5, BLOC1S6, BLTP2, BLTP3B, BLVRB, BMAL2, BMERB1, BMI1, BMP4, BMPR1A, BMPR2, BMS1, BNIP1, BNIP3L,
BOD1, BOD1L1, BOLA1, BORCS5, BORCS7, BORCS7-ASMT, BORCS8, BPGM, BPHL, BRAP, BRCA2, BRCC3, BRD1, BRD2, BRD3, BRD4, BRD8, BRD9, BRF1, BRF2, BRI3, BRI3BP, BRICD5, BRIX1, BRME1,
BRMS1, BRMS1L, BRPF1, BRWD1, BSCL2, BSG, BST2, BTAF1, BTBD1, BTBD10, BTBD2, BTBD3, BTBD8, BTBD9, BTD, BTF3, BTF3L4, BTG1, BTG2, BTG3, BTK, BTRC, BUB1B, BUB3, BUD13,
BUD31, BZW1, C10orf90, C11orf21, C11orf52, C11orf65, C11orf68, C11orf71, C11orf98, C12orf43, C12orf57, C12orf60, C12orf76, C14orf119, C14orf93, C16orf46, C16orf95, C17orf75, C18orf21, C18orf32, C19orf44, C19orf48P, C19orf67, C1D, C1GALT1C1L,
C1orf226, C1orf35, C1orf53, C1orf56, C1QL4, C1QTNF1, C1RL, C2, C20orf96, C21orf58, C21orf91, C22orf46P, C2CD2, C2CD3, C2CD4A, C2CD5, C2orf42, C2orf68, C2orf69, C2orf72, C3, C3orf38, C4BPB, C4orf33, C4orf36,
C5orf47, C6orf120, C6orf136, C6orf47, C6orf52, C6orf62, C6orf89, C8B, C8G, C8orf33, C8orf58, C8orf82, C9orf43, C9orf72, C9orf85, CA11, CA13, CA2, CA5A, CAAP1, CABIN1, CABLES2, CABP1, CACFD1, CACNA1D,
CACNA1G, CACNA1H, CACNB3, CACTIN, CACUL1, CACYBP, CAD, CALD1, CALM1, CALM2, CALM3, CALML4, CALR, CALR3, CALU, CAMK1, CAMK2N1, CAMLG, CAMSAP1, CAMTA1, CAMTA2, CANX, CAPG, CAPN1, CAPN10,
CAPN5, CAPNS1, CAPRIN1, CAPS2, CAPZA1, CAPZA2, CAPZB, CARD19, CARD8, CARF, CARINH, CARMIL1, CARMIL2, CARNMT1, CARS2, CASC3, CASK, CASKIN2, CASP10, CASP3, CASP6, CASP7, CASP8, CASP9, CASS4,
CAST, CASTOR3P, CASZ1, CATSPERD, CATSPERG, CAV1, CBFA2T2, CBFA2T3, CBLB, CBLN2, CBLN3, CBX2, CBX3, CBX4, CBX5, CBX7, CBY3, CC2D1A, CC2D2B, CCAR1, CCDC102B, CCDC106, CCDC107, CCDC122, CCDC124,
CCDC134, CCDC138, CCDC144NL, CCDC150, CCDC157, CCDC167, CCDC170, CCDC171, CCDC174, CCDC186, CCDC192, CCDC22, CCDC24, CCDC25, CCDC28A, CCDC28A-AS1, CCDC38, CCDC40, CCDC57, CCDC59, CCDC68, CCDC69, CCDC7, CCDC71, CCDC77,
CCDC78, CCDC82, CCDC83, CCDC85A, CCDC86, CCDC88A, CCDC88C, CCDC90B, CCDC97, CCL15, CCL15-CCL14, CCL20, CCM2, CCN1, CCN2, CCNB1, CCNB2, CCNC, CCND1, CCND2, CCND3, CCNDBP1, CCNF, CCNG1, CCNG2,
CCNH, CCNJL, CCNK, CCNL1, CCPG1, CCT4, CCT5, CCT6B, CCT7, CCT8, CCZ1, CCZ1B, CD164, CD19, CD300LG, CD37, CD55, CD59, CD68, CD8A, CD99, CDAN1, CDC14B, CDC16, CDC23,
CDC27, CDC37, CDC37L1, CDC40, CDC42, CDC42BPB, CDC42BPG, CDC42SE1, CDC45, CDC6, CDC73, CDCA5, CDCA7, CDH1, CDH12, CDH17, CDH22, CDH24, CDHR2, CDIP1, CDK1, CDK11B, CDK13, CDK16, CDK17,
CDK18, CDK2AP2, CDK3, CDK4, CDK5, CDK5RAP1, CDK5RAP2, CDK6, CDK8, CDKL1, CDKL3, CDKL4, CDKL5, CDKN1A, CDKN1B, CDKN2AIP, CDKN2B, CDKN2C, CDKN2D, CDKN3, CDPF1, CDR2, CDS2, CDT1, CDV3,
CDYL, CDYL2, CEACAM1, CEBPB, CEBPG, CELSR3, CEMP1, CENATAC, CENPA, CENPBD1P, CENPC, CENPH, CENPI, CENPK, CENPQ, CENPU, CENPV, CENPW, CEP104, CEP112, CEP128, CEP135, CEP162, CEP170, CEP170B,
CEP20, CEP41, CEP57, CEP68, CEP72, CEP76, CEP78, CEP85, CEP95, CERCAM, CERK, CERS2, CERT1, CES2, CES5A, CETN3, CFAP119, CFAP184, CFAP20, CFAP206, CFAP263, CFAP276, CFAP36, CFAP410, CFAP52,
CFAP53, CFAP65, CFAP68, CFAP69, CFAP74, CFAP96, CFAP99, CFDP1, CFLAR, CGB1, CGB7, CGGBP1, CGNL1, CHAC2, CHADL, CHAMP1, CHCHD1, CHCHD2, CHCHD3, CHCHD7, CHD2, CHD4, CHD6, CHD8, CHD9,
CHDH, CHEK1, CHEK2, CHERP, CHFR, CHIC2, CHID1, CHIT1, CHM, CHML, CHMP2A, CHMP2B, CHMP3, CHMP5, CHMP6, CHMP7, CHN2, CHPF2, CHPT1, CHRD, CHRNB1, CHST15, CHST3, CIAO2B, CIAO3,
CIAPIN1, CIB1, CIC, CILK1, CIMIP6, CINP, CIRBP, CIRSR, CISD1, CISD3, CISH, CITED2, CITED4, CKAP2, CKAP5, CKB, CKS2, CLASP1, CLASRP, CLCC1, CLCN3, CLCN5, CLCN6, CLCN7, CLDN1,
CLDN16, CLDND1, CLEC16A, CLIC1, CLIC4, CLIC5, CLIP1, CLK1, CLK3, CLK4, CLN8, CLNS1A, CLP1, CLPB, CLSTN1, CLTC, CLTCL1, CLU, CLUL1, CMC4, CMIP, CMSS1, CMTM3, CMTM7, CMTR1,
CMTR2, CNBD2, CNBP, CNGA1, CNIH2, CNIH3, CNKSR1, CNKSR3, CNN2, CNN3, CNNM3, CNNM4, CNOT10, CNOT11, CNOT12, CNOT6L, CNOT8, CNOT9, CNP, CNPPD1, CNPY1, CNPY4, CNTD1, CNTLN, CNTNAP2,
CNTRL, COA1, COA3, COA4, COA5, COA8, COCH, COG5, COG6, COG8, COIL, COL18A1, COL27A1, COL4A2, COL4A3, COL8A2, COL9A3, COLEC11, COLGALT1, COMMD1, COMMD10, COMMD2, COMMD3, COMMD3-BMI1, COMMD4,
COMMD6, COMMD7, COMMD9, COMTD1, COP1, COPB1, COPB2, COPS4, COPS5, COPS6, COPS7A, COPS7B, COPS9, COPZ1, COQ2, COQ8B, COQ9, CORO1B, CORO2A, CORO7, CORO7-PAM16, COX10, COX11, COX15, COX17,
COX18, COX19, COX20, COX5A, COX6A1, COX7A2, COX7A2L, COX7C, COXFA4, COXFA4L3, CP, CPB2, CPD, CPEB2, CPED1, CPLANE2, CPLX2, CPN2, CPNE1, CPNE2, CPNE3, CPOX, CPS1, CPSF1, CPSF4,
CPSF6, CPSF7, CPT1A, CPT1B, CPT2, CPXM1, CRACD, CRACR2B, CRADD, CRAT, CRBN, CREB1, CREBBP, CREBRF, CREBZF, CREG1, CREG2, CRELD2, CRIM1, CRIP1, CRIPT, CRIPTO, CRKL, CRLF1, CRLS1,
CRTC3, CRY1, CRY2, CRYBG3, CRYM, CRYZ, CRYZL1, CS, CSAD, CSE1L, CSGALNACT2, CSKMT, CSNK1A1, CSNK1D, CSNK1E, CSNK1G1, CSNK1G2, CSNK1G3, CSNK2A1, CSNK2A2, CSPP1, CSRNP2, CST3, CST9, CSTF2,
CSTF3, CSTPP1, CTBP1, CTBS, CTC1, CTDNEP1, CTDSP1, CTDSPL2, CTIF, CTNNA1, CTNNB1, CTNNBIP1, CTNNBL1, CTPS1, CTR9, CTSB, CTSC, CTTN, CTTNBP2NL, CTU1, CTU2, CUEDC1, CUEDC2, CUL2, CUL3,
CUL4A, CUL4B, CUL7, CUL9, CUTC, CUX1, CWC15, CWC25, CWC27, CWF19L1, CWF19L2, CXCL12, CXCR4, CXorf38, CXXC1, CYB561D2, CYB5B, CYB5D2, CYB5R4, CYBC1, CYFIP1, CYFIP2, CYGB, CYLD, CYP20A1,
CYP27A1, CYP2E1, CYP2J2, CYP2R1, CYP2U1, CYP46A1, CYP4F12, CYP4V2, CYP7A1, CYP8B1, CYREN, CYTH1, CYTH2, DAAM1, DAB2IP, DAD1, DAG1, DAGLA, DAGLB, DALRD3, DAO, DAP, DAPK2, DAPK3, DBF4,
DBF4B, DBNDD1, DBP, DBT, DCAF1, DCAF12, DCAF15, DCAF16, DCAF6, DCAF8, DCAKD, DCP1B, DCPH1, DCTN2, DCTN5, DCTN6, DCUN1D1, DCUN1D3, DCUN1D4, DCUN1D5, DDAH1, DDAH2, DDB1, DDB2, DDC,
DDIT3, DDIT4, DDR1, DDX18, DDX19A, DDX23, DDX24, DDX25, DDX39B, DDX41, DDX46, DDX47, DDX5, DDX51, DDX52, DDX54, DDX6, DECR2, DEMA1, DENND10, DENND11, DENND1A, DENND1B, DENND1C, DENND3,
DENND6A, DENND6B, DENR, DEPDC4, DEPDC7, DEPP1, DERA, DERL2, DET1, DFFA, DFFB, DGAT1, DGAT2, DGCR2, DGKI, DGKQ, DGKZ, DGUOK, DHCR24, DHCR7, DHDH, DHPS, DHRS13, DHRS2, DHRS3,
DHRS4L2, DHRSX, DHX15, DHX16, DHX32, DHX35, DHX36, DHX37, DHX57, DHX8, DIABLO, DIAPH1, DIMT1, DIO1, DIPK1A, DIS3, DIS3L2, DISP3, DIXDC1, DKC1, DLAT, DLC1, DLG3, DLG5, DLL4,
DLST, DLX4, DLX6, DMAC2L, DMAP1, DMGDH, DMTN, DMXL2, DNA2, DNAAF1, DNAAF10, DNAAF11, DNAAF19, DNAAF3, DNAAF5, DNAAF8, DNAAF9, DNAH10, DNAH7, DNAI1, DNAJA2, DNAJA3, DNAJB1, DNAJB11, DNAJB12,
DNAJB14, DNAJB2, DNAJB4, DNAJB6, DNAJC1, DNAJC11, DNAJC14, DNAJC25, DNAJC25-GNG10, DNAJC28, DNAJC4, DNAJC7, DNAL1, DNAL4, DNASE1L1, DNASE2, DNER, DNHD1, DNM1, DNM1L, DNM2, DNMT1, DNMT3A, DNPEP, DNTTIP1,
DNTTIP2, DOCK1, DOCK2, DOCK6, DOK1, DOK6, DOP1B, DORIP1, DPCD, DPH2, DPH3, DPH5, DPH7, DPM1, DPM2, DPP3, DPP4, DPP8, DPP9, DPY19L3, DPY19L4, DPY30, DQX1, DRAP1, DRC3,
DRC4, DRC8, DRC9, DRG1, DRG2, DSCAML1, DSCC1, DSG2, DSP, DST, DTD1, DTD2, DTWD1, DTX2, DTX3, DTX3L, DUS1L, DUS4L, DUSP1, DUSP10, DUSP11, DUSP14, DUSP16, DUSP3, DUSP4,
DUSP9, DUT, DVL3, DYNC1H1, DYNC1LI1, DYNC1LI2, DYNC2I1, DYNC2I2, DYNC2LI1, DYNLL1, DYNLRB2, DYNLT2B, DYRK4, DZIP1, E2F3, E4F1, EAF2, EBAG9, EBF4, EBP, EBPL, ECD, ECH1, ECHDC1, ECHDC2,
ECI1, ECI2, ECPAS, ECSIT, ECT2, EDAR, EDC4, EDEM1, EDEM2, EDF1, EDN1, EED, EEF1A1, EEF1AKMT2, EEF1AKMT3, EEF1D, EEF1E1, EEF1E1-BLOC1S5, EEF2, EEF2K, EEF2KMT, EEIG1, EEPD1, EFCAB10, EFCAB12,
EFCAB13, EFCAB14, EFCAB7, EFHC1, EFL1, EFNA1, EFNA4, EFNB1, EFS, EFTUD2, EGFL7, EGFL8, EGFR, EGLN2, EGLN3, EGR4, EHBP1L1, EHF, EHHADH, EHMT2, EID2B, EIF1AD, EIF1AX, EIF1B, EIF2A,
EIF2AK1, EIF2AK3, EIF2B3, EIF2B4, EIF2B5, EIF2D, EIF2S3, EIF3A, EIF3D, EIF3F, EIF3H, EIF3K, EIF3L, EIF3M, EIF4A1, EIF4A2, EIF4A3, EIF4E2, EIF4EBP2, EIF4ENIF1, EIF4G1, EIF4G2, EIF4G3, EIF4H, EIF5,
EIF5B, ELAC1, ELAC2, ELAPOR1, ELF2, ELF3, ELK4, ELL, ELMOD3, ELN, ELOB, ELOC, ELOF1, ELOVL1, ELOVL3, ELOVL6, ELOVL7, ELP1, ELP3, ELP5, ELP6, EMC4, EMC9, EME1, EMILIN2,
EML2, EML3, EMP2, EMSY, EMX1, ENAH, ENC1, ENGASE, ENKD1, ENOSF1, ENPP2, ENPP3, ENTPD4, ENTPD7, ENTR1, ENY2, EOGT, EP300, EP400, EP400P1, EPB41L1, EPB41L2, EPB41L4B, EPB41L5, EPB42,
EPC1, EPG5, EPHA1, EPHB4, EPHX1, EPHX2, EPM2AIP1, EPN1, EPO, EPOR, EPRS1, EPS15L1, EPS8, EPS8L1, EPS8L3, ERAP1, ERBB2, ERBB3, ERBIN, ERCC1, ERCC2, ERCC4, ERCC6, EREG, ERGIC1,
ERGIC3, ERH, ERI2, ERI3, ERLIN2, ERMAP, ERMP1, ERN1, ERRFI1, ERV3-1, ERVK3-1, ESAM, ESCO1, ESCO2, ESPN, ESR1, ESR2, ESRP2, ESYT1, ESYT2, ETFA, ETFDH, ETHE1, ETNK1, ETNK2,
ETNPPL, ETS2, ETV4, EVA1A, EVC, EVL, EXOC3, EXOC3L1, EXOC3L4, EXOC4, EXOC5, EXOC6B, EXOC7, EXOG, EXOSC10, EXOSC2, EXOSC3, EXOSC4, EXOSC6, EXOSC8, EXOSC9, EXT1, EXT2, EXTL1, EXTL3,
EYA3, EZR, F10, F11, F2, F5, F7, FAABTP, FAAH, FAAP100, FABP1, FADS2, FADS3, FAF1, FAH, FAHD1, FAHD2A, FAM114A2, FAM117A, FAM120A, FAM120AOS, FAM120C, FAM131C, FAM133B, FAM135A,
FAM13A, FAM13B, FAM149B1, FAM156A, FAM168A, FAM168B, FAM169A, FAM171A1, FAM174C, FAM184A, FAM185A, FAM187A, FAM204A, FAM20A, FAM20C, FAM217B, FAM221B, FAM227A, FAM227B, FAM228B, FAM229B, FAM234A, FAM241B, FAM3A, FAM3B,
FAM47E, FAM50B, FAM53B, FAM76A, FAM76B, FAM86B1, FAM86C1P, FAM8A1, FAN1, FANCA, FANCB, FANCC, FANCD2, FANCE, FANCG, FANCL, FANK1, FARP2, FARSA, FAS, FASLG, FASN, FASTK, FASTKD2, FASTKD3,
FAT1, FAT4, FAXDC2, FBF1, FBRSL1, FBXL12, FBXL14, FBXL15, FBXL3, FBXL4, FBXL5, FBXL9P, FBXO10, FBXO11, FBXO15, FBXO17, FBXO2, FBXO21, FBXO22, FBXO24, FBXO30, FBXO31, FBXO32, FBXO33, FBXO36,
FBXO38, FBXO4, FBXO44, FBXO45, FBXO6, FBXO9, FBXW5, FBXW7, FBXW9, FCER2, FCF1, FCGRT, FCHSD1, FCHSD2, FCSK, FDFT1, FDPS, FDXACB1, FDXR, FER, FERMT2, FERMT3, FEZ1, FEZ2, FGA,
FGD4, FGF18, FGF9, FGFR3, FGFR4, FGGY, FHAD1, FHIP1B, FHIT, FHL3, FILIP1L, FIP1L1, FIRRM, FITM2, FIZ1, FKBP10, FKBP14, FKBP1A, FKBP3, FKBP4, FKBP8, FKSG59, FKTN, FLNA, FLOT1,
FLOT2, FLRT3, FLT3LG, FLVCR1, FLVCR2, FLYWCH1, FMNL3, FMO5, FN1, FNBP1, FNBP4, FNDC10, FNDC3A, FNDC3B, FNIP1, FNIP2, FNTB, FOS, FOSL1, FOXJ1, FOXJ2, FOXJ3, FOXK2, FOXL1, FOXM1,
FOXN3, FOXO1, FOXO3, FOXO4, FOXO6, FOXP1, FOXQ1, FOXRED2, FPGT, FPR1, FRAT1, FRAT2, FREM1, FRMD4B, FRS2, FRS3, FSAF1, FSD1, FSIP1, FSIP2, FST, FSTL3, FTCD, FTCDNL1, FTH1,
FTL, FUBP1, FUBP3, FUNDC2, FUS, FUT5, FUZ, FXN, FXR2, FXYD3, FYCO1, FYN, FYRD1, FZD5, FZD6, FZD7, FZD9, G3BP1, G3BP2, G6PC3, G6PD, GABBR1, GABRE, GAD1, GADD45A,
GADD45B, GADD45GIP1, GALK2, GALNS, GALNT1, GALNT10, GALNT12, GALNT16, GALNT2, GALNT4, GALT, GAN, GANC, GAPDH, GAPVD1, GAREM1, GARNL3, GARRE1, GARS1, GART, GAS2, GAS2L3, GASK1B, GATA2, GATA4,
GATA5, GATAD1, GATAD2A, GATC, GATD3, GBA1, GBF1, GCA, GCAT, GCC1, GCC2, GCH1, GCLC, GCLM, GCN1, GDE1, GDF15, GDF5, GDF9, GDI1, GDPGP1, GEMIN2, GEMIN6, GEMIN7, GEMIN8,
GEN1, GET3, GET4, GFER, GFM1, GFM2, GGA2, GGACT, GGCT, GGCX, GGH, GGPS1, GGT1, GHDC, GHRHR, GHRL, GIN1, GINM1, GINS1, GINS4, GIPC1, GIPC2, GIT1, GJB1, GJC3,
GKAP1, GLB1, GLB1L, GLDC, GLG1, GLI1, GLI2, GLIS2, GLMN, GLMP, GLOD4, GLOD5, GLRA1, GLRX, GLRX2, GLRX3, GLRX5, GLS, GLT8D1, GLTP, GLTPD2, GLUD1, GLUL, GLYCTK, GMDS,
GMEB1, GMFB, GMPS, GNA11, GNA12, GNAI2, GNAI3, GNAS, GNAZ, GNB1, GNB2, GNB5, GNE, GNG2, GNG4, GNG7, GNL2, GNL3, GNPAT, GNPDA1, GNPTAB, GOLGA1, GOLGA4, GOLGA8B, GOLIM4,
GOLM2, GOLT1A, GON4L, GOPC, GORAB, GORASP1, GORASP2, GP6, GPAA1, GPATCH2, GPATCH2L, GPATCH3, GPATCH4, GPBP1L1, GPC1, GPCPD1, GPD1L, GPER1, GPHA2, GPHN, GPN3, GPR107, GPR108, GPR137, GPR155,
GPR162, GPR17, GPR176, GPR19, GPR35, GPR6, GPRC5B, GPS1, GPS2, GPT2, GPX2, GPX3, GRAMD1A, GRB14, GRB2, GRB7, GREB1, GRHL1, GRHPR, GRIK4, GRIN2A, GRIPAP1, GRK3, GRK6, GRM1,
GRN, GRPEL1, GRPEL2, GRSF1, GRWD1, GSDMA, GSDMD, GSDME, GSK3A, GSK3B, GSKIP, GSN, GSPT1, GSR, GSTA4, GSTCD, GSTK1, GSTM3, GSTM4, GSTO1, GSTO2, GSTZ1, GTF2A1, GTF2A2, GTF2B,
GTF2F2, GTF2H1, GTF2H4, GTF2H5, GTF2I, GTF2IRD2B, GTF3C1, GTF3C3, GTF3C5, GTF3C6, GUCY1A2, GULP1, GUSB, GVQW3, GXYLT1, GYG1, GYPA, GYPB, GYPE, GYS1, GZF1, GZMM, H1-10, H1-2, H1-3,
H1-4, H1-5, H2AC1, H2AC11, H2AC14, H2AC18, H2AC20, H2AC21, H2AC4, H2AC6, H2AC7, H2AJ, H2AX, H2AZ1, H2AZ2, H2BC1, H2BC11, H2BC12, H2BC13, H2BC14, H2BC15, H2BC17, H2BC18, H2BC21, H2BC3,
H2BC4, H2BC5, H3-3A, H3C1, H4C1, HAAO, HABP4, HACD3, HACL1, HADHA, HADHB, HAGH, HAGHL, HAMP, HAPLN1, HAPSTR1, HARBI1, HASPIN, HAUS1, HAUS4, HAUS5, HAUS6, HAUS7, HAX1, HBP1,
HCFC1, HCN3, HCRTR1, HDAC5, HDAC6, HDAC7, HDAC8, HDDC2, HDGF, HDLBP, HEATR1, HEATR5A, HEATR6, HEBP2, HECTD1, HECTD3, HECW2, HEG1, HELZ, HEMGN, HEMK2, HEPH, HERC1, HERC3, HERC5,
HERPUD1, HES1, HES6, HEXD, HEXIM1, HEY1, HGD, HGH1, HGS, HHEX, HID1, HINFP, HIP1R, HIPK1, HIRA, HIVEP1, HJURP, HJV, HK2, HLA-A, HLA-DMA, HLF, HM13, HMBS, HMCN2,
HMG20A, HMG20B, HMGB1, HMGB2, HMGCL, HMGCR, HMGCS1, HMGN1, HMGN2, HMGN3, HMGXB3, HMMR, HMOX2, HMX3, HNF4A, HNF4G, HNMT, HNRNPA1, HNRNPA2B1, HNRNPAB, HNRNPF, HNRNPH1, HNRNPH3, HNRNPK, HNRNPM,
HNRNPU, HNRNPUL1, HOMER2, HOOK2, HOOK3, HOXA13, HOXB2, HOXB5, HOXC10, HOXC5, HPCAL1, HPF1, HPGD, HPN, HPR, HPS1, HPS3, HPS4, HPS5, HRCT1, HRH3, HS1BP3, HS2ST1, HS3ST3B1, HS3ST5,
HS6ST1, HSBP1, HSD11B1L, HSD11B2, HSD17B11, HSD17B4, HSD17B6, HSD17B7, HSD3B7, HSDL1, HSDL2, HSF2BP, HSP90AA1, HSP90B1, HSPA13, HSPA1A, HSPA1B, HSPA1L, HSPA2, HSPA5, HSPA6, HSPA8, HSPA9, HSPB6, HSPBAP1,
HSPBP1, HSPD1, HSPE1, HSPE1-MOB4, HSPG2, HTR5A, HTT, HUS1, HVCN1, HYAL3, HYCC1, HYOU1, HYPK, IARS2, IBTK, ICAM5, ICE2, ID1, ID2, ID3, IDE, IDH2, IDH3A, IDH3B, IDH3G,
IDUA, IER2, IER3, IER3IP1, IER5L, IFI27, IFI27L1, IFI30, IFIH1, IFNAR1, IFNGR2, IFRD1, IFRD2, IFT122, IFT172, IFT20, IFT25, IFT38, IFT46, IFT52, IFT54, IFT56, IFT74, IFT80, IFTAP,
IGDCC3, IGF1R, IGF2, IGF2BP1, IGF2BP2, IGF2BP3, IGF2R, IGFBP1, IGFL4, IGHMBP2, IGLV1-51, IGLV6-57, IGSF23, IGSF8, IHH, IK, IKBIP, IKBKG, IKZF2, IKZF3, IKZF4, IKZF5, IL11RA, IL12A, IL13RA1,
IL17D, IL17RB, IL17RC, IL1B, IL1R1, IL1RN, IL40, IL4R, IL5, IL5RA, IL6R, ILK, ILRUN, IMMP2L, IMMT, IMP3, IMP4, IMPA1, IMPA2, IMPACT, IMPDH2, INCA1, INCENP, ING1, ING3,
ING4, INHBE, INIP, INO80, INO80B, INO80B-WBP1, INPP4A, INPP5A, INPP5D, INPP5E, INPP5K, INSIG2, INSR, INSYN1, INTS1, INTS10, INTS11, INTS12, INTS13, INTS14, INTS6, INTU, IP6K1, IP6K2, IPO11,
IPO4, IPO9, IQANK1, IQCB1, IQCC, IQGAP1, IQSEC1, IQUB, IRAK2, IRF1, IRF2BP2, IRF2BPL, IRF5, IRF9, IRGQ, IRS2, IRX3, ISCA2, ISCU, ISG20, ISG20L2, ISL2, ISLR2, ISM1, ISOC1,
ISOC2, IST1, ISYNA1, ITFG2, ITGA3, ITGA5, ITGA6, ITGAE, ITGB1BP2, ITGB2, ITGB3BP, ITGB4, ITGB5, ITGB7, ITIH1, ITIH2, ITM2B, ITPK1, ITPR2, ITSN1, IVD, IVNS1ABP, IZUMO4, JADE2, JADE3,
JAG1, JAG2, JAGN1, JAK1, JAM3, JAML, JKAMP, JMJD4, JPT1, JRK, JRKL, JSRP1, JUN, JUNB, JUND, JUP, KALRN, KANK1, KANK2, KANSL3, KANTR, KARS1, KAT2B, KAT6B, KAT7,
KAT8, KATNIP, KAZALD1, KBTBD2, KBTBD3, KBTBD4, KBTBD6, KBTBD7, KCMF1, KCNC3, KCNJ10, KCNJ11, KCNJ4, KCNQ2, KCTD11, KCTD16, KCTD2, KCTD20, KCTD5, KCTD6, KCTD7, KCTD8, KDELR2, KDM2A, KDM3A,
KDM4A, KDM4B, KDM4C, KDM4D, KDM5A, KDM5B, KDM5C, KDM6A, KDM6B, KDSR, KEAP1, KGD4, KHDC4, KHDRBS3, KHK, KHNYN, KIAA0232, KIAA0825, KIAA1671, KIAA2013, KIF11, KIF12, KIF13B, KIF16B, KIF18A,
KIF18B, KIF1C, KIF20A, KIF3B, KIF9, KIFAP3, KIFC2, KIFC3, KIRREL3, KISS1R, KLC1, KLC2, KLC4, KLF11, KLF13, KLF16, KLF6, KLHDC8A, KLHDC9, KLHL11, KLHL12, KLHL18, KLHL22, KLHL23, KLHL24,
KLHL25, KLHL27, KLHL32, KLHL36, KLHL42, KLHL7, KLHL9, KLK2, KLRG1, KMT2A, KMT2B, KMT2C, KMT5A, KMT5B, KNG1, KNSTRN, KPNA5, KPNA6, KPNB1, KRABD2, KRABD4, KRABD5, KRAS, KRCC1, KRI1,
KRIT1, KRR1, KRT10, KRT10-AS1, KRT15, KRT18, KRT19, KRT8, KRTAP3-1, KSR1, KYNU, L2HGDH, L3HYPDH, L3MBTL1, L3MBTL2, L3MBTL3, L3MBTL4, LACC1, LACTB, LACTB2, LACTBL1, LAMA3, LAMB2, LAMP2, LAMTOR2,
LAMTOR4, LAMTOR5, LANCL1, LAPTM4A, LARGE1, LARS2, LAS1L, LBR, LBX2, LCK, LCMT1, LCMT2, LCNL1, LCORL, LDB1, LDHA, LDHD, LDLR, LDLRAD4, LDLRAP1, LEMD2, LENG8, LEO1, LEPR, LEPROT,
LETM2, LFNG, LGALS3, LGALS3BP, LGALS7, LGALSL, LGMN, LGR4, LGR5, LHFPL2, LHFPL5, LHPP, LHX6, LIAS, LIFR, LIG3, LIG4, LIMA1, LIMD2, LIMK2, LIMS1, LIN28B, LIN52, LIN54, LIN7A,
LIN7C, LIN9, LINGO1, LLGL2, LLPH, LMAN1, LMAN2L, LMBR1, LMBRD1, LMF1, LMF2, LMNA, LMO4, LMO7, LMX1B, LNPEP, LNPK, LONP1, LONRF1, LONRF3, LOX, LOXL3, LPCAT3, LPCAT4, LPGAT1,
LPIN2, LPIN3, LPXN, LRAT, LRCH4, LRFN4, LRGUK, LRIF1, LRIG2, LRMDA, LRP1, LRP10, LRP4, LRP5, LRP5L, LRP6, LRPAP1, LRR1, LRRC1, LRRC14, LRRC20, LRRC28, LRRC37A3, LRRC40, LRRC41,
LRRC42, LRRC46, LRRC47, LRRC4C, LRRC59, LRRC71, LRRC75B, LRRC8B, LRRCC1, LRRD1, LRRFIP1, LRRFIP2, LRRIQ3, LRSAM1, LRWD1, LSAMP, LSG1, LSM1, LSM10, LSM2, LSM4, LSM5, LSM6, LSR, LTBP1,
LTBR, LTN1, LUC7L, LUC7L2, LUC7L3, LURAP1L, LY6G5C, LYL1, LYNX1, LYPD5, LYPLA1, LYPLA2, LYPLAL1, LYRM1, LYRM2, LYZ, LZTFL1, LZTS2, M6PR, MAB21L3, MAB21L4, MACF1, MACO1, MACROH2A1, MAD1L1,
MAD2L1BP, MADCAM1, MADD, MAF, MAFG, MAFK, MAGED1, MAGED2, MAGEF1, MAGI1, MAGI3, MAGIX, MAGOH, MAGOHB, MAIP1, MAK16, MALSU1, MALT1, MAMDC2, MAMDC4, MAML1, MAML2, MAML3, MAMSTR, MAN1A2,
MAN2A2, MAN2C1, MANEA, MANEAL, MAOB, MAP1B, MAP1LC3B, MAP2, MAP2K2, MAP2K3, MAP2K5, MAP2K7, MAP3K10, MAP3K11, MAP3K13, MAP3K6, MAP3K8, MAP4K1, MAP4K2, MAP4K5, MAP7D1, MAPDA, MAPK1, MAPK12, MAPK13,
MAPK1IP1L, MAPK6, MAPK7, MAPK8IP2, MAPKAP1, MAPKAPK3, MAPT, MARCHF2, MARCHF7, MARCHF8, MARK4, MARVELD2, MASP1, MASP2, MAST1, MAST4, MASTL, MAT1A, MAT2A, MAT2B, MATCAP2, MATN1, MATN3, MAVS, MAZ,
MBD3L1, MBD4, MBIP, MBLAC2, MBNL3, MBP, MBTPS1, MBTPS2, MC5R, MCAM, MCAT, MCCC2, MCEE, MCF2L, MCHR1, MCL1, MCM2, MCM4, MCM7, MCM8, MCMBP, MCOLN1, MCPH1, MCRS1, MCTS1,
MCU, MCUR1, MDH1, MDH1B, MDH2, MDK, MDM2, MDM4, MEAF6, MECOM, MECP2, MECR, MED1, MED10, MED12, MED13, MED13L, MED14, MED15, MED16, MED17, MED18, MED22, MED23, MED24,
MED25, MED28, MED29, MED4, MED6, MED8, MEF2A, MEF2B, MEF2C, MEF2D, MEGF10, MEIS1, MEIS2, MELTF, MEMO1, MEN1, MEPCE, MERTK, MESP2, MET, METAP1, METAP1D, METRNL, METTL1, METTL13,
METTL14, METTL15, METTL17, METTL18, METTL21A, METTL23, METTL25, METTL25B, METTL27, METTL2A, METTL3, METTL4, METTL5, MEX3A, MEX3B, MEX3C, MEX3D, MFAP3, MFAP3L, MFGE8, MFN2, MFNG, MFSD11, MFSD12, MFSD6,
MGAT4A, MGAT4B, MGAT5, MGME1, MGRN1, MGST1, MGST2, MIA3, MIB1, MIB2, MICAL3, MICALL2, MICB, MICOS10, MICOS10-NBL1, MICU1, MICU2, MICU3, MIDN, MIEN1, MIER1, MIER2, MIGA1, MIMS2, MIS12,
MIX23, MKI67, MKLN1, MKNK2, MKRN1, MLEC, MLH1, MLIP, MLKL, MLLT1, MLLT10, MLLT6, MLNR, MLST8, MLXIPL, MLYCD, MMADHC, MMP14, MMRN1, MMS22L, MMUT, MND1, MNS1, MNT, MNX1,
MOB3A, MOB3B, MOB3C, MOB4, MOCOS, MOCS3, MOK, MON2, MORF4L2, MORN2, MOSPD2, MOV10L1, MPC1, MPC2, MPDU1, MPHOSPH10, MPHOSPH8, MPI, MPND, MPP1, MPRIP, MPST, MPV17L2, MPZL3, MRAS,
MRFAP1, MRGBP, MRM1, MRM2, MRM3, MRO, MROH1, MROH8, MRPL1, MRPL10, MRPL11, MRPL13, MRPL14, MRPL15, MRPL16, MRPL18, MRPL2, MRPL20, MRPL21, MRPL22, MRPL27, MRPL28, MRPL3, MRPL33, MRPL34,
MRPL35, MRPL36, MRPL38, MRPL39, MRPL4, MRPL40, MRPL41, MRPL42, MRPL44, MRPL46, MRPL48, MRPL50, MRPL52, MRPL53, MRPL54, MRPL55, MRPL57, MRPL58, MRPL9, MRPS10, MRPS11, MRPS12, MRPS14, MRPS16, MRPS17,
MRPS18A, MRPS18B, MRPS2, MRPS21, MRPS22, MRPS25, MRPS26, MRPS27, MRPS31, MRPS33, MRPS35, MRPS6, MRRF, MRTFA, MS4A3, MSANTD2, MSH5, MSH6, MSL1, MSL2, MSMO1, MSTN, MSTO1, MSX1, MTAP
